microRNA set: heterophilic cell-cell adhesion via plasma membrane cell adhesion molecules
Species: Homo sapiens
Database: miEAA, miRPathDB GO Biological process mature

microRNAs (1):
- hsa-miR-126-3p
